# AHCTF1 (AT-hook containing transcription factor 1)

Organism: Homo sapiens
Source: ChEA3 tissue library, brain
Content: genes co-expressed with the factor in samples of this tissue

Co-expressed genes (300):
RANBP2, GOLGB1, BIRC6, DNAJC10, TAOK1, ZDBF2, DDX6, DST, SACS, VPS13C, BLOC1S6, MACF1, HECTD1, KPNA5, FAT3, WDFY3, ATP9B, TTN, NEDD4, LYST, RPAP2, CHD9, NBEA, PCM1, SFT2D2,
USP9X, NFAT5, SULT1B1, MATR3, FAM241A, SMG1, MED13, ZNF638, ARHGAP5, NF1, TMEM45A, RGPD6, UBE3A, ASTN2, ADGRB3, CCDC88A, CPLANE1, CPD, HERC1, AFF4, FSIP2, ANKRD36BP2, AP000769.1, WDPCP, RLIM,
USP34, ZMYM2, CAMSAP2, TBC1D8B, RELCH, ATM, FRK, MYO9A, LRRC7, ARHGEF12, VPS13A, BLTP1, MPDZ, JMJD1C, AKT3, PIKFYVE, MIB1, MORC4, MAP2, RB1CC1, MIPOL1, PJA2, GRIA2, PCNX1, HIPK3,
XAF1, ALMS1, UBR5, RALGAPA1, LRP1B, KIAA1328, NCKAP1, TRIP12, SMCHD1, DLG1, RASA1, TNIK, ARHGAP21, BDP1, ERBIN, SMG1P3, ANKRD28, MYCBP2, PTPN4, SYNE1, CYSLTR1, CEP350, SPRED1, SUB1, CEP170,
BRAF, ARAP2, TIGD1, TMEM212, FAM169A, CNTRL, FRYL, ZSCAN30, SESN3, HTN1, ROCK2, OPA1, AL023806.1, ADAM32, ANKRD36, RAPGEF2, CFLAR, DGKI, MON2, VPS13D, RYR2, UTRN, ACSL3, AKAP11, UBR3,
OGA, NLGN1, JAK2, KLHL24, DNAH6, DZIP3, VPS13B, MIA3, ANK2, ZNF483, ZYG11B, PDE4DIP, CSRNP3, TBC1D8, PUS7L, DMD, ODF2L, DOCK7, VCPIP1, NTRK3, MAN1A2, UNC80, FAM228B, CFAP54, DPY19L2P1,
PTAR1, B4GALNT2, APC, SNX18P3, SNX13, FEM1B, KYNU, EPHA6, CSMD3, GUCY1A2, ATP2B1, GPD2, TANC2, OGT, MAN2A1, ANKRD36C, PPP1R9A, SHISA9, ITPR2, PCDH9, UBR4, DDX17, PEG3, FTO, ITGAV,
CLN5, SHPRH, CDKL5, DMXL1, BTBD8, SMG1P1, SEPTIN7, OSBPL8, CDC42BPA, ERVW-1, PPP1R12A, HELZ, CADPS, SOD2, DMXL2, FOCAD, ORC4, ADD3, TNKS2, RYR3, PEAK1, ATP13A3, NSD3, TTC3, IL6ST,
TJP1, LMO7, PLCG2, KMT2C, SLK, LIFR, LNPEP, NDUFS1, NAV3, N4BP2L2, PIK3C2A, CAPS2, SPTBN1, TTC21B, CACNA2D1, CLIP1, CCDC144A, ASB3, CLASP2, ADGRL3, TRPM7, CHD6, MCFD2, DOP1A, DNAH7,
MAGI2, PDP1, LMBRD2, FBXO30, MCTP1, CCSER1, CEP192, GXYLT1P3, NRSN1, ARHGAP12, ADAMTSL3, MDN1, TMEM182, ZNF460, CACNB4, ATXN1, STXBP5, FAM13B, SPAG9, SORBS1, NRXN1, PLCB1, RLF, ABCC9, KALRN,
SBF2, RIMBP3, ANKIB1, FUT9, PIK3C3, NBAS, KIF5B, FBXO15, SMARCA2, UGGT2, PRKCI, MYO5A, MGA, GRIN2B, MDGA2, RIF1, ERC2, MRTFB, PCLO, USP33, XPO1, CEP85L, ASH1L, PTPN11, LUC7L3,
ZNF736, RGPD8, NOPCHAP1, WDR17, SCAF8, REL, SLC8A1, DGKB, ZFYVE16, SZT2, SP3, HACE1, KCNE4, BRD10, PHC3, BTAF1, DNAJB14, PGAP1, JMY, DYNC2H1, DDX3X, EIF4B, HOMER1, FER, RAD50
